Organism: Xenopus tropicalis
Source: Gene Ontology annotations
Aspect: molecular function
Evidence codes: IBA biological aspect of ancestor; IEA electronic annotation; ISS sequence or structural similarity

Genes annotated directly (2):
- LOC116410989: enables, IBA
- phf21a (PHD finger protein 21A): enables, IBA

Genes annotated directly: enables, IEA; IBA (41):
- usp42 (ubiquitin specific peptidase 42)
- otud7b
- usp37 (ubiquitin specific peptidase 37)
- atxn3 (ataxin 3)
- josd1 (Josephin domain containing 1)
- uchl3 (ubiquitin C-terminal hydrolase L3)
- usp12b (ubiquitin specific peptidase 12b)
- usp8 (ubiquitin specific peptidase 8)
- usp14 (ubiquitin specific peptidase 14)
- vcpip1 (valosin containing protein (p97)/p47 complex interacting protein 1)
- uchl5 (ubiquitin C-terminal hydrolase L5)
- otud4
- usp24 (ubiquitin specific peptidase 24)
- usp32 (ubiquitin specific peptidase 32)
- LOC100488183 (ubiquitin carboxyl-terminal hydrolase CYLD)
- usp18 (ubiquitin specific peptidase 18)
- alg13 (ALG13 UDP-N-acetylglucosaminyltransferase subunit)
- usp34 (ubiquitin specific peptidase 34)
- usp35 (ubiquitin specific peptidase 35)
- otud7a
- uchl1 (ubiquitin C-terminal hydrolase L1)
- usp48 (ubiquitin specific peptidase 48)
- otub1
- otud3
- otulin
- otub2
- josd2 (Josephin domain containing 2)
- usp28 (ubiquitin specific peptidase 28)
- usp36 (ubiquitin specific peptidase 36)
- usp25 (ubiquitin specific peptidase 25)
- cyld
- usp40 (ubiquitin specific peptidase 40)
- yod1
- usp38 (ubiquitin specific peptidase 38)
- otud1
- LOC101735032 (ubiquitin carboxyl-terminal hydrolase 17-like protein D)
- LOC100489307 (ubiquitin carboxyl-terminal hydrolase CYLD)
- usp9x (ubiquitin specific peptidase 9 X-linked)
- usp12 (ubiquitin specific peptidase 12)
- usp1 (ubiquitin specific peptidase 1)
- usp7 (ubiquitin specific peptidase 7 (herpes virus-associated))

Genes annotated directly: enables, IEA; ISS (8):
- otud6b
- usp10 (ubiquitin specific peptidase 10)
- usp15 (ubiquitin specific peptidase 15)
- usp16 (ubiquitin specific peptidase 16)
- usp20 (ubiquitin specific peptidase 20)
- usp30 (ubiquitin specific peptidase 30)
- usp33 (ubiquitin specific peptidase 33)
- usp44 (ubiquitin specific peptidase 44)

Genes annotated directly: enables, IEA (29):
usp31, brcc3, desi2, usp21, mindy2, usp13, LOC116410988, mindy4b, LOC116412254, usp43, usp53, LOC108644520, usp2, LOC108645187, zup1, mindy1, mindy3, usp19, usp3, usp45, mindy4, usp54, usp49, usp39, usp4,
usp42l, usp22, usp5, LOC116407691

Genes annotated directly: enables, IEA; ISS; IBA (4):
bap1, otud5, usp47, zranb1

GO term: cysteine-type deubiquitinase activity
An thiol-dependent isopeptidase activity that cleaves ubiquitin from a target protein to which it is conjugated.
Identifier: GO:0004843
Synonyms: thiol-dependent deubiquitinase; thiol-dependent ubiquitin-specific protease activity; thiol-dependent ubiquitinyl hydrolase activity
Parent terms: is a cysteine-type peptidase activity; is a deubiquitinase activity
